# ZNF212 (zinc finger protein 212)

Organism: Homo sapiens
Source: ChEA3 tissue library, colon
Content: genes co-expressed with the factor in samples of this tissue

Co-expressed genes (300):
CYSRT1, GCDH, KLHL21, ASMTL, SRXN1, ARC, ODC1, LYPD3, CTSV, CGB8, GATAD2A, BAIAP2, SBSN, SOX8, USP17L1, LRWD1, FXR2, CFAP119, VGF, POLR2G, USP17L4, GAST, ZBTB49, YKT6, ASB6,
AREG, MICU1, RNF224, ID2, RMC1, GCLC, GALK1, ATP5MC1P1, RP11-1195F20.7, EBLN1, PUSL1, RDH8, KLHL40, GCC1, ALDH4A1, ZSCAN5B, EFNA3, CRIPT, DRG2, IL17C, CGB5, TMPRSS9, TYW1B, SCPEP1, PPM1J,
RGS9BP, HOMER1, ZKSCAN5, ERCC3, RAET1L, PRDX1, LAMC2, TUBB2BP1, TRMU, PSMA2, PARS2, COQ3, OSGIN2, LAMA3, CXorf51A, PIP5KL1, AAMP, GGTA2P, FGF22, ESS2, PORCN, TRMT112, TUBB2A, AGTPBP1, ATG16L1,
CBARP, SMARCD3, PKMP5, FAM53C, KCTD2, FAM220A, ELOVL3, KCTD5, POR, H1-6, TUT1, MAFA, LGALS7B, STRA8, CLU, BRF1, MFSD12, RTN2, RPLP2, INTS15, SPATC1L, COMMD2, USP27X, RPL35, STARD3,
CATSPERQ, ZNF35, CAMSAP1, FAM86KP, WIPI2, OXLD1, TNFSF9, CYTH3, GZF1, VPS37D, SMARCD2, TSLIG2, TAF12, RNF40, LIN54, CCK, ZNF598, TMEM52, PLA2G15, SETSIP, LRRC20, AREL1, RNF216P1, PCMT1, CBX8,
LHB, ROM1, PCYOX1L, RAE1, SPAG9, LRRC47, RUVBL1, XRCC3, ABHD14A, ULBP3, RPL7AP66, SIRT1, NLE1, SPEF1, PPP1CA, ARMC6, CCDC87, AXIN1, NOAZFP, SDC4, PIERCE1, PSMD13, SAC3D1, KIAA0930, CD164L2,
TCEA1P1, DPCD, ZMAT5, CCDC34, NEUROD2, DNAJC6, UXS1, ADCK5, TMEM270, GPSM1, ULBP1, HSD11B1L, SOAT1, DCLRE1B, RPL26L1, RNF121, TIGD3, TUBB3, CARMIL3, PIGH, TRMT61A, PSMB5, BAIAP3, MXD3, RARS1,
HEXIM2, NAT9, FBXO33, ZSCAN21, IFRD1, DGCR6, NOP16, DNASE2, RP11-111K18.1, MED31, BSCL2, GOLGA8CP, AGTRAP, PRPF4, GAPDHP63, HCN2, IER3IP1, CH507-42P11.1, CCL26, C19orf81, GSTP1, PDCD2L, RPL5P23, WDCP, CAMKK1,
ZNF324, STX1A, UBE4A, ZNF815P, CLCN7, ANKRD39, PSMG2, POLR2L, TSPAN17, ASLP1, RP11-214N16.2, MARK3, TMEM79, HSPBP1, CNFN, EIF3M, HOMER2P2, GPRIN1, GOLGA2P10, TRIM35, EDEM2, WRAP73, IRF2BP1, AC096664.1, CNNM3,
SNAP23P1, FAM222A, MPZL3, CTB-70D19.1, AP2A1, SLC35E4, SAR1A, GCK, AZIN1, SLC39A3, UNC119, MRPL32, GRWD1, KATNB1, TMCC2, ZNF263, PCDHA5, CYB5R1, NUDT8, HOXA9, PITHD1, TSFM, CASTOR2, C19orf47, C1orf35,
NPM1P21, KLC3, RPIA, THAP7, ATG4C, VPS33B, KLHL25, H2BC19P, RP13-88F20.1, SDF2L1, APOBEC3D, DDX31, STRIP2, FKBP7, MORC2, GNMT, YRDC, SF3B6, ZNF777, SNRPD2, HABP4, STIMATE, ANXA1, LRTM1, CRNKL1,
GMPR2, MOAP1, ZNF77, CGB3, CEP19, ZNF890P, TUFM, IGKV1-9, TMED4, RP11-288G3.3, CTB-60B18.6, WRNIP1, PHF13, ADAM17, PDRG1, RP4-576H24.4, SNRPF, UBE2M, MRPL4, RABEP1, AP000350.10, CAMK2N2, HSP90AB3P, ARID3C, POLB
